Compounds and their targets, DGIdb
Organism: Homo sapiens

Segesterone acetate and ethinyl estradiol vaginal system: PGR (TTD); GPER1 (TTD)
TELAPRISTONE: PGR (TTD, TdgClinicalTrial)
PROGESTOGEN: PGR (TdgClinicalTrial)
DIENOGEST: PGR (TdgClinicalTrial); ESR1 (TdgClinicalTrial)
ULIPRISTAL ACETATE: PGR (agonist, inhibitor, modulator; ChEMBL, GuideToPharmacology, TEND, TTD, TdgClinicalTrial)
NOMEGESTROL: PGR (agonist; ChEMBL)
TRIMEGESTONE: PGR (agonist; ChEMBL)
SEGESTERONE ACETATE: PGR (agonist; ChEMBL)
NORETHYNODREL: PGR (agonist; ChEMBL); AR (DTC)
NOMEGESTROL ACETATE: PGR (agonist; ChEMBL); ESR1 (TTD)
GESTODENE: PGR (agonist; ChEMBL, TdgClinicalTrial); AR (DTC)
NORELGESTROMIN: PGR (agonist; ChEMBL, TdgClinicalTrial); ESR1 (TdgClinicalTrial); AR (DTC)
TANAPROGET: PGR (agonist; GuideToPharmacology)
ORG2058: PGR (agonist; GuideToPharmacology)
PROMEGESTONE: PGR (agonist; GuideToPharmacology)
ASOPRISNIL: PGR (inhibitor, modulator; ChEMBL, GuideToPharmacology)
LONAPRISAN: PGR (inhibitor; ChEMBL)
PF-05019702: PGR (inhibitor; ChEMBL)
ONAPRISTONE: PGR (inhibitor; ChEMBL, GuideToPharmacology, TTD); NR3C1 (inhibitor; GuideToPharmacology); NR3C2 (inhibitor; GuideToPharmacology)
WAY-255348: PGR (inhibitor; GuideToPharmacology)
APR19: PGR (inhibitor; GuideToPharmacology)
TELAPRISTONE ACETATE: PGR (modulator; ChEMBL)
VILAPRISAN: PGR (modulator; ChEMBL, TTD)
N-(5-{4-CHLORO-3-[(2-HYDROXYETHYL)SULFAMOYL]PHENYL}-4-METHYL-1,3-THIAZOL-2-YL)ACETAMIDE: PI4KB (inhibitor; GuideToPharmacology)
COMPOUND 22 [WO2019141694A1]: PI4KB (inhibitor; GuideToPharmacology)
YODA1: PIEZO1 (activator; GuideToPharmacology)
DOOKU1: PIEZO1 (inhibitor; GuideToPharmacology)
FOSMANOGEPIX: PIGW (inhibitor; ChEMBL)
PIK-III: PIK3C3 (inhibitor; GuideToPharmacology)
VPS34-IN-1: PIK3C3 (inhibitor; GuideToPharmacology)
COMPOUND 5 [PMID: 34779204]: PIK3C3 (inhibitor; GuideToPharmacology)
SAR405: PIK3C3 (inhibitor; GuideToPharmacology)
RADIATION IONIZING RADIOTHERAPY: PIK3CA (CIViC)
MTOR KINASE INHIBITOR PP242: PIK3CA (CIViC)
ANTI-EGFR MONOCLONAL ANTIBODY: PIK3CA (CIViC); MET (CIViC)
NSC-79888: PIK3CA (DTC)
NSC-675972: PIK3CA (DTC); RXFP1 (DTC)
AT-7867: PIK3CA (JAX-CKB)
OKI-219: PIK3CA (JAX-CKB)
PI3K ALPHA/BETA INHIBITOR BAY1082439: PIK3CA (JAX-CKB)
